Organism: Mus musculus
Source: MSigDB 2026.2.Mm, Mammalian Phenotype Ontology

Members (15):
- Atp11c (ATPase, class VI, type 11C)
- Cd22 (CD22 antigen)
- Arid3a (AT-rich interaction domain 3A)
- Cttnbp2 (cortactin binding protein 2)
- Bcl3 (B cell leukemia/lymphoma 3)
- Map3k14 (mitogen-activated protein kinase kinase kinase 14)
- Adgrg3 (adhesion G protein-coupled receptor G3)
- Spns2 (SPNS lysolipid transporter 2, sphingosine-1-phosphate)
- Duoxa2 (dual oxidase maturation factor 2)
- Card11 (caspase recruitment domain family, member 11)
- Syk (spleen tyrosine kinase)
- Mtor (mechanistic target of rapamycin kinase)
- Kdelr1 (KDEL (Lys-Asp-Glu-Leu) endoplasmic reticulum protein retention receptor 1)
- Pepd (peptidase D)
- Hax1 (HCLS1 associated X-1)

Gene list: MP_DECREASED_TRANSITIONAL_STAGE_T1_B_CELL_NUMBER
reduced number of a type of transitional stage B cell that migrates from the bone marrow into the peripheral circulation, and finally to the spleen; this cell type has the phenotype surface IgM-positive, surface IgD-negative, CD21-negative, CD23-negative, and CD62L-negative
Exact source: MP:0009923
